Phe-Pro-Glu
Homo sapiens, Probes & Drugs

Targets (7):
- GRIN2B (glutamate ionotropic receptor NMDA type subunit 2B): biochemical pActivity 5.31
- GRIN2D (glutamate ionotropic receptor NMDA type subunit 2D): biochemical pActivity 5.31
- GRIN2A (glutamate ionotropic receptor NMDA type subunit 2A): biochemical pActivity 5.31
- GRIN2C (glutamate ionotropic receptor NMDA type subunit 2C): biochemical pActivity 5.31
- GRIN3A (glutamate ionotropic receptor NMDA type subunit 3A): biochemical pActivity 5.31
- GRIN1 (glutamate ionotropic receptor NMDA type subunit 1): biochemical pActivity 5.31
- GRIN3B (glutamate ionotropic receptor NMDA type subunit 3B): biochemical pActivity 5.31
